SERTAD1 (SERTA domain containing 1)
Homo sapiens, TFLink, small-scale evidence

Targets (1):
- SET (SET nuclear proto-oncogene): inferred by curator [TRRUST]; PMID 20570897, 29087512
